Organism: Xenopus tropicalis
Source: Gene Ontology annotations
Aspect: biological process
Evidence codes: IBA biological aspect of ancestor; IEA electronic annotation; IMP mutant phenotype; ISS sequence or structural similarity

Genes annotated directly (16):
- armc9 (armadillo repeat containing 9): acts upstream of or within, IEA; ISS | involved in, IBA
- cep41 (centrosomal protein 41kDa): acts upstream of or within, ISS; IEA | involved in, IBA
- cfap20 (cilia and flagella associated protein 20): acts upstream of or within, ISS | involved in, IBA
- dvl2 (dishevelled segment polarity protein 2): acts upstream of or within, ISS; IEA
- dvl3 (dishevelled segment polarity protein 3): acts upstream of or within, ISS; IEA
- galnt11 (polypeptide N-acetylgalactosaminyltransferase 11): acts upstream of or within, IMP PMID:24226769
- ift122 (intraflagellar transport 122): acts upstream of or within, IEA; ISS
- ift172 (intraflagellar transport 172): acts upstream of or within, IMP PMID:34548398
- ift70a (intraflagellar transport 70a): acts upstream of or within, IMP PMID:34548398
- ift80 (intraflagellar transport 80): acts upstream of or within, IMP PMID:34548398 | involved in, IBA
- notch1 (notch 1 receptor): acts upstream of or within, IMP PMID:24226769
- nup188 (nucleoporin 188kDa): acts upstream of or within, IMP PMID:27593162
- nup93 (nucleoporin 93kDa): acts upstream of or within, IMP PMID:27593162
- rfx2 (regulatory factor X2): acts upstream of or within, ISS | involved in, IBA
- septin2 (septin 2): acts upstream of or within, ISS | involved in, IBA
- tbc1d31 (TBC1 domain family member 31): acts upstream of or within, ISS; IEA | involved in, IBA

Genes annotated directly: acts upstream of or within, ISS (13):
- b9d1 (B9 protein domain 1)
- foxj1.2 (forkhead box J1, gene 2)
- fuz (fuzzy planar cell polarity protein)
- ift43 (intraflagellar transport 43)
- ift56 (intraflagellar transport 56)
- macir (macrophage immunometabolism regulator)
- mcidas (multiciliate differentiation and DNA synthesis associated cell cycle protein)
- nphp3 (nephronophthisis 3 (adolescent))
- tmem138 (transmembrane protein 138)
- tmem17b (transmembrane protein 17b)
- tmem17l (transmembrane protein 17 like)
- wdr90 (WD repeat domain 90)
- yif1b (Yip1 interacting factor homolog B, membrane trafficking protein)

Genes annotated directly: acts upstream of or within, IEA | involved in, IBA (22):
- dzip1l (DAZ interacting zinc finger protein 1-like)
- LOC100486474 (meckelin)
- trappc14 (trafficking protein particle complex subunit 14)
- arl6 (ARF like GTPase 6)
- mak (male germ cell associated kinase)
- tekt1 (tektin 1)
- mkks (MKKS centrosomal shuttling protein)
- tekt3 (tektin 3)
- tmem67 (transmembrane protein 67)
- poc1a (POC1 centriolar protein A)
- dzip1 (DAZ interacting zinc finger protein 1)
- fbf1 (Fas (TNFRSF6) binding factor 1)
- cep70 (centrosomal protein 70kDa)
- cibar2 (CBY1 interacting BAR domain containing 2)
- cep89 (centrosomal protein 89)
- LOC101732395 (protein tyrosine phosphatase domain-containing protein 1-like)
- intu (inturned planar cell polarity protein)
- ptpdc1 (protein tyrosine phosphatase domain containing 1)
- tekt4 (tektin 4)
- iqcb1 (IQ motif containing B1)
- cibar1 (CBY1 interacting BAR domain containing 1)
- tekt2 (tektin 2)

Genes annotated directly: acts upstream of or within, IEA (16):
- ccno (cyclin O)
- ift81 (intraflagellar transport 81)
- wdr35 (WD repeat domain 35)
- dvl1 (dishevelled segment polarity protein 1)
- poc1b (POC1 centriolar protein B)
- cfap221 (cilia and flagella associated protein 221)
- pcm1 (pericentriolar material 1)
- rsph6a (radial spoke head 6 homolog A)
- tbc1d32 (TBC1 domain family member 32)
- hoatz (HOATZ cilia and flagella associated protein)
- kif3c (kinesin family member 3C)
- ift74 (intraflagellar transport 74)
- rabl2b (RAB, member of RAS oncogene family like 2B)
- wdr11 (WD repeat domain 11)
- gsn (gelsolin)
- kif3b (kinesin family member 3B)

Genes annotated directly: involved in, IBA (69):
- ablim1 (actin binding LIM protein 1)
- ccdc57 (coiled-coil domain containing 57)
- bbs2 (Bardet-Biedl syndrome 2)
- tcp10l2 (t-complex 10 like 2)
- c2cd3 (C2 calcium-dependent domain containing 3)
- ehd2 (EH domain containing 2)
- rab27a (RAB27A, member RAS oncogene family)
- sclt1 (sodium channel and clathrin linker 1)
- LOC100497718 (centrosomal protein of 162 kDa-like)
- dcdc2 (doublecortin domain containing 2)
- cfap161 (cilia and flagella associated protein 161)
- dync2i1 (dynein 2 intermediate chain 1)
- cilk1 (ciliogenesis associated kinase 1)
- ablim3 (actin binding LIM protein family member 3)
- mks1 (Meckel syndrome, type 1)
- cdc14a (cell division cycle 14A)
- fam149b1 (family with sequence similarity 149 member B1)
- cfap47 (chromosome X open reading frame 22)
- snx10 (sorting nexin 10)
- tctn3 (tectonic family member 3)
- asap1 (ArfGAP with SH3 domain, ankyrin repeat and PH domain 1)
- cfap263 (cilia and flagella associated protein 263)
- ift38 (intraflagellar transport 38)
- rab23 (RAB23, member RAS oncogene family)
- LOC116410971 (centrosomal protein of 162 kDa-like)
- rab27b (RAB27B, member RAS oncogene family)
- ift46 (intraflagellar transport 46)
- cep126 (centrosomal protein 126)
- cep164 (centrosomal protein 164kDa)
- tctn2 (tectonic family member 2)
- ift52 (intraflagellar transport 52)
- tmem237 (transmembrane protein 237)
- dusp23 (dual specificity phosphatase 23)
- rilpl1 (Rab interacting lysosomal protein-like 1)
- cfap54 (cilia and flagella associated protein 54)
- ehd1 (EH domain containing 1)
- cfap70 (cilia and flagella associated protein 70)
- bbs5 (Bardet-Biedl syndrome 5)
- ttbk2 (tau tubulin kinase 2)
- wdr19 (WD repeat domain 19)
- cep162 (centrosomal protein 162kDa)
- bbs4 (Bardet-Biedl syndrome 4)
- bbs9 (Bardet-Biedl syndrome 9)
- tmem231 (transmembrane protein 231)
- ttc39c (tetratricopeptide repeat domain 39C)
- arl3l2 (ADP-ribosylation factor-like 3, like 2)
- hyls1 (centriolar and ciliogenesis associated)
- b9d2 (B9 protein domain containing 2)
- pibf1 (progesterone immunomodulatory binding factor 1)
- elmod3 (ELMO/CED-12 domain containing 3)
- arl3 (ARF like GTPase 3)
- rab8a (RAB8A, member RAS oncogene family)
- cep131 (centrosomal protein 131kDa)
- txndc15 (thioredoxin domain containing 15)
- itf54 (intraflagellar transport 54)
- bbs7 (Bardet-Biedl syndrome 7)
- ift20 (intraflagellar transport 20)
- cdc14b (cell division cycle 14B)
- iqub (IQ motif and ubiquitin domain containing)
- ehd4 (EH domain containing 4)
- cfap184 (cilia and flagella associated protein 184)
- ehd3 (EH domain containing 3)
- tctn1 (tectonic family member 1)
- elmod1 (ELMO/CED-12 domain containing 1)
- dnmbp (dynamin binding protein)
- parva (parvin alpha)
- cep20 (centrosomal protein 20)
- ccdc66 (coiled-coil domain containing 66)
- cep83 (centrosomal protein 83kDa)

Further genes annotated to more specific terms (98):
- ahi1 (Abelson helper integration site 1)
- arl13a (ARF like GTPase 13A)
- arl13b (ARF like GTPase 13B)
- armc2 (armadillo repeat containing 2)
- bbs1 (Bardet-Biedl syndrome 1)
- cc2d2a (coiled-coil and C2 domain containing 2A)
- ccdc13 (coiled-coil domain containing 13)
- ccdc39 (coiled-coil domain 39 molecular ruler complex subunit)
- ccdc40 (coiled-coil domain 40 molecular ruler complex subunit)
- ccdc42.2 (coiled-coil domain-containing protein 40 gene 2)
- ccdc42.3 (coiled-coil domain-containing protein 40 gene 3)
- cep19 (centrosomal protein 19kDa)
- cep290 (centrosomal protein 290)
- cfap157 (cilia and flagella associated protein 157)
- cfap206 (cilia and flagella associated protein 206)
- cfap43 (cilia and flagella associated protein 43)
- cfap44 (cilia and flagella associated protein 44)
- cfap46 (cilia and flagella associated protein 46)
- cfap61 (cilia and flagella associated protein 61)
- cfap65 (cilia and flagella associated protein 65)
- cplane2 (ciliogenesis and planar polarity effector 2)
- daw1
- dcx (doublecortin)
- dnaaf1
- dnaaf10
- dnaaf11
- dnaaf19
- dnaaf2
- dnaaf3
- dnaaf4
- dnaaf5
- dnaaf6
- dnah12 (dynein, axonemal, heavy chain 12)
- dnah3 (dynein axonemal heavy chain 3)
- dnah7 (dynein, axonemal, heavy chain 7)
- dnai1 (dynein, axonemal, intermediate chain 1)
- dnai2 (dynein axonemal intermediate chain 2)
- dnai3 (dynein axonemal intermediate chain 3)
- dnal1 (dynein, axonemal, light chain 1)
- drc1 (dynein regulatory complex subunit 1)
- drc2 (dynein regulatory complex subunit 2)
- drc4 (dynein regulatory complex subunit 4)
- drc7 (dynein regulatory complex subunit 7)
- dync2li1 (dynein, cytoplasmic 2, light intermediate chain 1)
- dynll1 (dynein light chain LC8-type 1)
- gorab (golgin, RAB6-interacting)
- hydin (HYDIN, axonemal central pair apparatus protein)
- ift57 (intraflagellar transport 57)
- ift88 (intraflagellar transport 88)
- iqcg (IQ motif containing G)
- jhy (junctional cadherin complex regulator)
- LOC100489248 (tubulin monoglycylase TTLL3)
- LOC100490189 (tubulin monoglycylase TTLL3)
- LOC100490346 (dynein heavy chain 3, axonemal)
- LOC100493511 (tubulin monoglycylase TTLL3)
- LOC100496251 (tubulin monoglycylase TTLL3)
- LOC101730880 (tubulin monoglycylase TTLL3)
- LOC101730911 (tubulin monoglycylase TTLL3)
- LOC101731483
- LOC101734221 (tubulin monoglycylase TTLL3)
- LOC105946870 (tubulin monoglycylase TTLL3)
- LOC105947023 (tubulin monoglycylase TTLL3)
- LOC108648942
- LOC116408257 (tubulin monoglycylase TTLL3-like)
- LOC116409496 (tubulin monoglycylase TTLL3-like)
- LOC116409788 (tubulin monoglycylase TTLL3-like)
- LOC116410516 (tubulin monoglycylase TTLL3-like)
- LOC116411000 (tubulin monoglycylase TTLL3-like)
- LOC116411510 (UPF0691 protein C9orf116 homolog)
- lrrc61 (leucine rich repeat containing 61)
- nek2l (NIMA-related kinase 2 like)
- odad1 (outer dynein arm docking complex subunit 1)
- odad3 (outer dynein arm docking complex subunit 3)
- odad4 (outer dynein arm docking complex subunit 4)
- pierce2 (piercer of microtubule wall 2)
- rp1l1 (retinitis pigmentosa 1 like 1)
- rpgrip1 (RPGR interacting protein 1)
- rpgrip1l (RPGRIP1-like)
- rsph1 (radial spoke head component 1)
- rsph9 (radial spoke head 9 homolog)
- spag16 (sperm associated antigen 16)
- spag17 (sperm associated antigen 17)
- spef2 (sperm flagellar 2)
- ssx2ip (SSX family member 2 interacting protein)
- ssx2ipl (synovial sarcoma, X breakpoint 2 interacting protein like)
- stk3 (serine/threonine kinase 3)
- tmem107 (transmembrane protein 107)
- tmem216 (transmembrane protein 216)
- tmem80 (transmembrane protein 80)
- tpgs1 (tubulin polyglutamylase complex subunit 1)
- ttc12 (tetratricopeptide repeat domain 12)
- ttc8 (tetratricopeptide repeat domain 8)
- ttll1 (tubulin tyrosine ligase like 1)
- ttll3 (tubulin tyrosine ligase like 3)
- ttll5 (tubulin tyrosine ligase like 5)
- wdr44 (WD repeat domain 44)
- XB5950141 (uncharacterized XB5950141)
- zmynd10 (zinc finger MYND-type containing 10)

GO term: cilium assembly
The assembly of a cilium, a specialized eukaryotic organelle that consists of a filiform extrusion of the cell surface. Each cilium is bounded by an extrusion of the cytoplasmic membrane, and contains a regular longitudinal array of microtubules, anchored basally in a centriole.
Identifier: GO:0060271
Synonyms: ciliogenesis; cilium formation; microtubule-based flagellum assembly
Parent terms: is a cilium organization; is a organelle assembly; is a plasma membrane bounded cell projection assembly
Child terms with annotated genes: axoneme assembly (76); intraciliary transport involved in cilium assembly (6); motile cilium assembly (26); cytosolic ciliogenesis (1); trans-Golgi to periciliary membrane compartment transport (1); ciliary transition zone assembly (1); non-motile cilium assembly (26)
